Organism: Homo sapiens
Source: Enrichr library Jensen COMPARTMENTS
Set type: proteins located in a subcellular compartment
Resource: http://compartments.jensenlab.org/

Genes (1774):
A8K854 AAK1 ABAT ABCA4 ABCA7 ABHD2 ABI1 ABI2 ABI3 ABITRAM ABLIM1 ABLIM3 ACAD9 ACADM ACP3 ACTA1 ACTA2 ACTC1 ACTG2 ACTL7A ACTN1 ACTN2 ACTN4 ACTR2 ACTR3
ACTR3B ACVRL1 ADA ADAM15 ADAM21 ADAM22 ADCY10 ADCY2 ADCY3 ADCY4 ADCY5 ADCY6 ADCY9 ADCYAP1 ADCYAP1R1 ADGRA2 ADGRE2 ADGRG1 ADGRL1 ADGRL3 ADGRV1 ADNP ADORA1 ADRA2C AFAP1L1
AGBL2 AGBL4 AGFG1 AGO2 AHCY AHCYL2 AHI1 AIF1 AIF1L AJUBA AK1 AK2 AK8 AKAP3 AKAP4 AKAP9 AKR1B1 AKT1 AKT2 ALCAM ALMS1 ALS2 AMBRA1 AMFR AMIGO1
AMOT AMOTL1 ANG ANGPT1 ANGPT2 ANGPTL3 ANK1 ANK2 ANK3 ANKMY2 ANKRD27 ANKS1A ANKS1B ANKS4B ANKS6 ANTXR1 ANXA1 ANXA2 ANXA3 AOC3 AP1S1 AP2A1 AP2M1 AP3B1 AP3B2
AP3D1 AP3M1 AP3M2 AP3S1 AP3S2 APBA1 APBB1 APBB1IP APBB2 APC APC2 APOD APOE APP AQP1 AQP11 AQP5 ARAP3 ARC ARF1 ARF4 ARF6 ARFGEF2 ARFIP2 ARG1
ARHGAP24 ARHGAP31 ARHGAP32 ARHGAP35 ARHGAP4 ARHGAP44 ARHGEF15 ARHGEF2 ARHGEF26 ARHGEF4 ARHGEF5 ARHGEF6 ARHGEF7 ARL13B ARL2BP ARL3 ARL4C ARL6 ARPC1A ARPC2 ARPC3 ARPC4 ARPC5 ARPIN ARR3
ARRB1 ARRB2 ASAP1 ASAP3 ASIC2 ASS1 ATAT1 ATCAY ATF4 ATG14 ATG16L1 ATG5 ATG7 ATL1 ATP13A2 ATP1A2 ATP1A3 ATP2B1 ATP2B2 ATP2B4 ATP6V0A4 ATP6V0D1 ATP6V1A ATP6V1B1 ATP6V1B2
ATP6V1E1 ATP7A ATP8A2 ATP8B1 ATXN10 ATXN1L AURKA AVIL AVP AZIN2 B4GALT1 B9D1 B9D2 BACE1 BAG3 BAIAP2 BASP1 BBIP1 BBOF1 BBS1 BBS10 BBS12 BBS2 BBS4 BBS5
BBS7 BBS9 BCAR1 BCL11B BDKRB1 BECN1 BEST2 BGLAP BIN1 BIN2 BLOC1S1 BLOC1S2 BLOC1S3 BLOC1S4 BLOC1S5 BLOC1S6 BMPR1A BMPR1B BMPR2 BMX BNIP3 BOC BPTF BRAF BRD1
BRINP1 BRINP2 BRINP3 BRK1 BRS3 BSN C10orf90 C1QL1 C1QTNF5 C2CD3 C2CD5 C4A C4B CA2 CA4 CA9 CABP4 CABS1 CABYR CACNA1A CACNA1B CACNA1F CACYBP CAD CADM1
CADM2 CALB1 CALB2 CALCA CAMK1G CAMK2D CAMK2N1 CAMKK2 CANX CAPN2 CAPRIN1 CARMIL1 CARMIL2 CASK CASP5 CASP8 CATSPER1 CATSPER2 CATSPER3 CATSPER4 CATSPERB CATSPERD CATSPERG CAV1 CBARP
CBL CBLIF CC2D2A CCDC120 CCDC13 CCDC183 CCDC39 CCDC40 CCDC63 CCDC88A CCK CCN3 CCP110 CCR2 CCR6 CCSAP CCT4 CCT8 CD27 CD2AP CD302 CD36 CDC42 CDC42SE2 CDH1
CDH13 CDH2 CDH23 CDH8 CDHR1 CDHR2 CDHR5 CDK16 CDK20 CDK5 CDK5R1 CDK6 CDKL5 CEACAM16 CENPF CEP104 CEP126 CEP131 CEP162 CEP164 CEP19 CEP20 CEP250 CEP290 CEP295
CEP41 CEP83 CEP89 CETN1 CETN2 CFAP100 CFAP126 CFAP157 CFAP20 CFAP206 CFAP221 CFAP36 CFAP410 CFAP418 CFAP43 CFAP44 CFAP45 CFAP46 CFAP52 CFAP53 CFAP54 CFAP58 CFAP65 CFAP70 CFAP73
CFAP74 CFAP77 CFAP99 CFL1 CHL1 CHRM1 CHRM2 CHRM3 CHRNA10 CHRNA3 CHRNA4 CHRNB3 CHRNB4 CIB1 CIB2 CILK1 CIMAP1A CIMAP3 CLASP2 CLCA1 CLIC4 CLIC5 CLIP1 CLN3 CLRN1
CLSTN1 CLTB CLTRN CLU CMKLR2 CNGA1 CNGA2 CNGA3 CNGA4 CNGB1 CNGB3 CNIH2 CNIH3 CNKSR2 CNN3 CNP CNR1 CNR2 CNTF CNTN2 CNTN4 CNTNAP1 CNTNAP2 CNTNAP4 COBL
COMT COQ6 CORO1A CORO1B CORO1C CPAP CPEB1 CPEB2 CPEB3 CPEB4 CPLANE1 CPLANE2 CPLX1 CPLX2 CPNE5 CPNE6 CPT1C CRB1 CREB1 CRH CRHBP CRIPT CROCC CRTAC1 CRTC1
CRYAB CSNK1D CSNK1E CSPG4 CST3 CTNNA1 CTNNA2 CTNNA3 CTNNB1 CTNND1 CTNND2 CTSV CTTN CTTNBP2 CUBN CX3CR1 CXADR CYBA CYBB CYBRD1 CYFIP1 CYFIP2 CYGB CYLD CYP17A1
CYRIB CYS1 CYTH2 CYTH3 DAAM1 DAB1 DAB2IP DAG1 DAGLA DAW1 DBN1 DBNL DCC DCDC2 DCTN2 DCX DCXR DDC DDN DDX6 DEF6 DEFB1 DENND1A DGKI DGKZ
DHRS3 DIAPH1 DICER1 DISC1 DLC1 DLD DLG1 DLG2 DLG3 DLG4 DMD DMTN DNAAF1 DNAAF11 DNAAF19 DNAH1 DNAH10 DNAH11 DNAH12 DNAH14 DNAH17 DNAH2 DNAH3 DNAH5 DNAH6
DNAH7 DNAH8 DNAH9 DNAI1 DNAI2 DNAJB13 DNAJC5 DNAL4 DNALI1 DNER DNM1 DNM2 DNM3 DOC2A DOCK4 DOCK7 DPEP1 DPP4 DPYSL2 DPYSL3 DPYSL5 DRC1 DRC3 DRC4 DRC7
DRC9 DRD1 DRD2 DRD3 DRD5 DRP2 DSCAM DST DTNA DTNBP1 DVL1 DYNC1H1 DYNC2H1 DYNC2I1 DYNC2I2 DYNC2LI1 DYNLL1 DYNLL2 DYNLRB1 DYNLRB2 DYNLT4 DYSF DZIP1 DZIP1L EEA1
EEF1A1 EFHC1 EHD1 EHD3 EIF2S1 EIF4A3 ELFN1 ELK1 ELMOD3 ELOVL5 ENAH ENKUR ENPP7 EPB41L3 EPB41L5 EPHA2 EPHA4 EPHA5 EPHA7 EPHA8 EPHB1 EPHB2 EPHB3 EPS15 EPS8
EPS8L1 EPS8L2 ERC2 ERMN ERO1A ESPN EVC EVC2 EVL EXOC4 EXOC7 EXOC8 EZR F2RL1 FABP7 FADD FAM107A FAM161A FAM168B FAP FARP1 FAS FAT1 FBF1 FBXO2
FBXO7 FER FERMT1 FERMT2 FERMT3 FEZ1 FEZ2 FFAR2 FGD1 FGD2 FGD3 FGD4 FGD5 FGD6 FGF13 FGR FHOD1 FKBP15 FKBP1A FKBP4 FLACC1 FLCN FLNA FLOT1 FLOT2
FLRT1 FLRT2 FLRT3 FMN2 FMNL1 FMR1 FOLR1 FOS FOSL1 FOXA1 FRMD4B FRMD7 FRMPD4 FSCB FSCN1 FSCN2 FSTL3 FUS FUZ FXR1 FZD3 FZD9 GABARAP GABARAPL1 GABBR1
GABBR2 GABRA2 GABRA5 GABRB1 GABRG2 GAD2 GAP43 GARS1 GCHFR GDI1 GDPD2 GDPD5 GFAP GHRH GHRL GHSR GIPC1 GJA5 GLI1 GLI2 GLI3 GLIPR1L1 GLRA1 GLRA2 GLRA3
GLRA4 GLRB GLRX2 GLRX3 GLRX5 GLUL GNA11 GNA12 GNA13 GNAI2 GNAO1 GNAQ GNAS GNAT1 GNAT2 GNAT3 GNAZ GNB1 GNB3 GNB5 GNG13 GNG3 GNGT1 GNRH1 GOPC
GOT1 GPER1 GPHN GPI GPM6A GPR149 GPR161 GPRIN1 GRB7 GRIA1 GRIA4 GRID2 GRID2IP GRIK2 GRIK3 GRIK5 GRIN1 GRIN2A GRIN2B GRIN3A GRIP1 GRK1 GRK4 GRK7 GRM1
GRM2 GRM3 GRM5 GRM6 GRM7 GRXCR1 GRXCR2 GSK3B GSTM3 GTF2I GUCA1A GUCA1B GUCA1C GUCA2B GUCY2D GUCY2F HAP1 HAVCR1 HAX1 HCFC1 HCK HCN1 HCN3 HDAC6 HEPACAM
HHIP HIF1A HIP1R HK1 HMGB1 HNMT HNRNPK HNRNPR HOMER1 HOMER2 HPCA HSP90AA1 HSP90AB1 HTR1A HTR1B HTR1D HTR1E HTR1F HTR2A HTR2B HTR2C HTR3A HTR5A HTR6 HTR7
HTT HYAL2 HYCC1 HYDIN ICAM2 IFIT5 IFNG IFNGR1 IFT122 IFT140 IFT172 IFT20 IFT22 IFT25 IFT27 IFT38 IFT43 IFT46 IFT52 IFT54 IFT56 IFT57 IFT70A IFT70B IFT74
IFT80 IFT81 IFT88 IGF2BP1 IGHMBP2 IGSF9 IGSF9B IL1RAPL1 IL31RA IL6ST ILK INHA INPP5E INPP5F INPP5J INPP5K INPPL1 INTU INVS IQCB1 IQGAP1 IQGAP2 IQUB IRGM IRX3
ITGA1 ITGA2 ITGA3 ITGA5 ITGA6 ITGA8 ITGAV ITGB1 ITGB1BP1 ITGB3 ITLN1 ITPKA ITSN1 JADE1 JPH4 KANK1 KATNB1 KATNIP KCNA1 KCNA2 KCNA3 KCNA4 KCNA6 KCNAB1 KCNAB2
KCNB1 KCNB2 KCNC1 KCNC2 KCNC3 KCNC4 KCND1 KCND2 KCND3 KCNE3 KCNH1 KCNIP1 KCNIP3 KCNJ11 KCNJ14 KCNJ2 KCNK1 KCNK2 KCNN2 KCNQ2 KCNQ3 KIAA0586 KIF13B KIF17 KIF18A
KIF19 KIF1A KIF1B KIF20B KIF21B KIF27 KIF2A KIF3A KIF3B KIF3C KIF4A KIF5A KIF5B KIF5C KIF7 KIFAP3 KIRREL1 KIRREL3 KISS1 KITLG KLC1 KLC3 KLHL1 KLHL14 KLHL17
KLHL2 KLHL20 KLHL24 KLHL41 KNCN KNDC1 KPNA1 KPNA5 KPTN KSR1 L1CAM LAMA2 LAMP1 LAMP5 LAYN LCA5 LCP1 LDB3 LDHC LDLRAP1 LGI3 LHFPL5 LIMK1 LIN7A LIN7B
LIN7C LLGL1 LMTK3 LOC100653515 LOXHD1 LPAR1 LPAR3 LPXN LRFN3 LRIT3 LRP1 LRP2 LRP4 LRP8 LRRC4 LRRC4B LRRK2 LRRTM1 LSM1 LSM4 LY6G6D LYNX1 LZTS1 MACF1 MACIR
MACO1 MAF1 MAG MAGEE1 MAGI1 MAGI2 MAK MAP1B MAP1LC3B MAP1S MAP2 MAP2K4 MAP3K12 MAP4 MAPK1 MAPK3 MAPK8IP1 MAPK8IP3 MAPRE1 MAPT MARK4 MAX MBP MCC MCRS1
MDK MEFV MEGF10 MERTK MGARP MICALL2 MINK1 MKKS MKLN1 MKS1 MLPH MME MNS1 MOB2 MOK MPDZ MPL MPP1 MPST MRI1 MSN MT-ND1 MT-ND5 MT3 MTM1
MTMR14 MTMR2 MTOR MTPN MTSS1 MTSS2 MUC20 MUL1 MYADM MYH10 MYH14 MYH9 MYL7 MYLK MYO10 MYO15A MYO1A MYO1B MYO1C MYO1D MYO1G MYO3A MYO5A MYO6 MYO7A
MYO7B MYOC MYOZ1 MYRIP NAIP NAPA NAPEPLD NAXE NCAM2 NCDN NCF1 NCKAP1 NCMAP NCOA1 NCS1 NDEL1 NDN NDRG2 NDRG4 NDUFS7 NECTIN1 NEDD1 NEDD9 NEFH NEFM
NEK3 NEK4 NEK8 NEURL1 NF1 NF2 NFASC NFIB NGDN NGEF NGFR NHERF1 NHS NIN NLGN1 NLGN4X NMB NME1 NME1-NME2 NME2 NME5 NME8 NMU NOS1 NOX1
NPBWR1 NPBWR2 NPC1L1 NPFF NPHP1 NPHP3 NPHP4 NPHS1 NPTN NPY5R NR1D1 NRBP1 NRCAM NRG1 NRGN NRN1L NRP1 NRSN1 NRTN NRXN1 NSF NSMF NTNG2 NTRK1 NTRK2
NTS NTSR1 NUBP1 NUBP2 NUMA1 OCRL ODAD1 ODAD2 ODAD3 ODF1 ODF2 ODF4 OFD1 OLFM1 OMP OPA1 OPHN1 OPN1LW OPN1MW2 OPN1SW OPN5 OPRD1 OPRK1 OPRL1 OPRM1
OR10H1 OR10H2 OR10H3 OR10H4 OR10H5 OR10J5 OR11H4 OR5T2 OR5T3 OR6T1 ORAI2 OSBP2 OSBPL3 OTX2 OXCT2 OXT OXTR P2RX1 P2RX3 P2RX4 P2RX7 P2RY1 PACRG PACSIN1 PACSIN2
PAFAH1B1 PAK1 PALLD PALM PALMD PAM PANX1 PARD3 PARD6A PARK7 PARVB PCARE PCDH15 PCDH8 PCDH9 PCDHB15 PCDHB8 PCDHGB1 PCM1 PCSK2 PDC PDE4A PDE4C PDE6A PDE6B
PDE6D PDE6G PDE9A PDGFA PDLIM5 PDLIM7 PDPK1 PDPN PDXP PDYN PDZD7 PDZK1 PEMT PENK PEX19 PFKM PFN1 PFN2 PGAM4 PGK2 PHACTR4 PHLPP2 PI4K2A PIAS3 PICK1
PIEZO1 PIK3C3 PIK3CA PIK3R4 PIN1 PINK1 PIP5K1A PIP5K1B PIP5K1C PIP5KL1 PKD1 PKD1L1 PKD2 PKD2L1 PKHD1 PKHD1L1 PKM PKN2 PLA2G4F PLAUR PLCB4 PLCG1 PLEK PLEK2 PLEKHA1
PLEKHG5 PLEKHG6 PLEKHH2 PLEKHO1 PLK2 PLK3 PLXDC1 PLXND1 PNOC POC1A POC1B PODXL POLG POPDC1 POU4F1 PPARGC1A PPEF2 PPP1CA PPP1CC PPP1R16B PPP1R9A PPP5C PPT1 PQBP1 PREX1
PRKACA PRKACB PRKACG PRKAR1A PRKAR1B PRKAR2A PRKAR2B PRKCG PRKCZ PRKN PROM1 PROM2 PRPH2 PRSS12 PSD PSD2 PSEN1 PSPH PSTPIP1 PTBP2 PTCH1 PTCHD3 PTEN PTGDR2 PTGS1
PTGS2 PTH1R PTK2 PTK2B PTK6 PTPN12 PTPN13 PTPN23 PTPRF PTPRJ PTPRK PTPRM PTPRN PTPRN2 PTPRO PURA PVALB PXN QDPR RAB10 RAB11A RAB13 RAB15 RAB17 RAB21
RAB22A RAB25 RAB27A RAB28 RAB35 RAB39B RAB3A RAB3IP RAB5A RAB7A RAB8A RAC1 RAC2 RAC3 RACK1 RAF1 RANGAP1 RAP1A RAP1GAP RAP1GAP2 RAPGEF2 RAPGEF3 RAPH1 RARA RASA1
RASGRF1 RASGRP2 RBM3 RBM8A RCVRN RDX REEP6 RELN RET RGS10 RGS12 RGS14 RGS17 RGS2 RGS8 RGS9 RGS9BP RHO RHOA RHOU RIC3 RIGI RILPL1 RILPL2 RIN1
RINL RIPOR2 RIT2 RNF38 RNF40 RNF6 ROBO1 ROBO2 ROBO3 ROCK1 ROM1 ROPN1B ROPN1L RP1 RP1L1 RP2 RPGR RPGRIP1 RPGRIP1L RPH3A RPL28 RPLP0 RPS3 RPS6 RPS6KB1
RPTOR RRM1 RSPH1 RSPH4A RSPH9 RTN4 RTN4R RTTN RUFY3 S100A1 S100A11 S100A4 S100A6 S100B S100P SACS SAG SAMD4A SAMSN1 SARM1 SAXO1 SCARB1 SCGN SCIMP SCIN
SCLT1 SCN11A SCN1B SCN2A SCN7A SCN8A SCN9A SCNN1A SCRG1 SCRIB SCYL3 SDF4 SELPLG SEMA3A SEMA6A SEPTIN11 SEPTIN12 SEPTIN2 SEPTIN4 SEPTIN5 SEPTIN6 SEPTIN7 SEPTIN9 SERPINF1 SETX
SEZ6 SGCE SH3BGRL3 SH3GL1 SH3KBP1 SH3PXD2A SH3PXD2B SH3RF1 SH3YL1 SHANK1 SHANK2 SHANK3 SHARPIN SHISA9 SHPK SHTN1 SIAH2 SIGMAR1 SIPA1L1 SIRT2 SKOR1 SLC10A2 SLC11A2 SLC12A5 SLC17A3
SLC17A6 SLC17A7 SLC17A8 SLC18A1 SLC18A2 SLC18A3 SLC1A2 SLC1A3 SLC1A4 SLC22A12 SLC22A5 SLC25A31 SLC26A3 SLC26A4 SLC26A6 SLC27A4 SLC30A3 SLC32A1 SLC34A1 SLC34A2 SLC34A3 SLC38A2 SLC38A7 SLC39A14 SLC39A6
SLC3A1 SLC46A1 SLC4A10 SLC4A7 SLC4A8 SLC5A1 SLC5A6 SLC5A7 SLC6A1 SLC6A11 SLC6A12 SLC6A13 SLC6A14 SLC6A18 SLC6A19 SLC6A2 SLC6A3 SLC6A4 SLC75A1 SLC7A9 SLC8A1 SLC8A2 SLC8A3 SLC9A1 SLC9A3
SLC9A6 SLC9C1 SLIRP SMN1 SMN2 SMO SMURF1 SNAP23 SNAP25 SNAP29 SNAP47 SNAPIN SNCA SNCG SNPH SNTG1 SNTN SNX1 SNX14 SNX2 SNX5 SNX9 SOD1 SORBS2 SORD
SORT1 SPA17 SPAG16 SPAG17 SPAG4 SPAG6 SPAST SPATA13 SPATA6 SPATA7 SPEF1 SPEF2 SPG11 SPG7 SPN SPOCK1 SPP1 SPRY2 SPRY4 SPTA1 SPTBN1 SPTBN4 SPTBN5 SQSTM1 SRC
SRCIN1 SRD5A1 SRGAP2 SRI SRSF10 SSH1 SSNA1 SSTR1 SSTR2 SSTR3 SSTR4 SSTR5 SSX2IP STAR STARD10 STAT1 STAU1 STMN1 STMN2 STMN3 STMN4 STOML3 STON2 STRC STRN
STRN3 STRN4 STX1A STX2 STX3 STX4 STX6 STXBP1 SUFU SUMO1 SV2A SV2B SV2C SVIL SWAP70 SYN1 SYNDIG1 SYNE2 SYNGAP1 SYNGR1 SYNJ1 SYNJ2 SYNPO SYNPR SYP
SYT1 SYT11 SYT4 SYT5 SYT7 TAC1 TACR3 TANC1 TAOK2 TAPT1 TAS2R4 TAS2R43 TAS2R46 TBC1D10A TBC1D10C TBC1D24 TBC1D30 TBC1D32 TBC1D7 TBCC TCHP TCTN1 TCTN2 TCTN3 TEK
TEKT1 TEKT2 TEKT3 TEKT4 TEKT5 TENM1 TENM2 TENM3 TENM4 TESC TGFB1 TGFB2 TH THEM4 THY1 TIAM1 TIAM2 TIMP2 TIRAP TLN1 TLN2 TLR2 TMC1 TMC2 TMEM107
TMEM138 TMEM141 TMEM17 TMEM185A TMEM216 TMEM218 TMEM231 TMEM237 TMEM67 TMEM80 TMOD2 TNFRSF12A TNFRSF1B TNFRSF21 TOGARAM1 TOPORS TOR1A TP63 TPGS1 TPH1 TPH2 TPM1 TPRN TPX2 TRAPPC4
TRIM3 TRIM59 TRIM9 TRIP10 TRPC5 TRPM2 TRPM5 TRPM6 TRPM7 TRPV1 TRPV2 TRPV4 TSC1 TSGA10 TSHZ3 TSPEAR TSSK1B TTBK2 TTC21A TTC21B TTC8 TTLL11 TTLL3 TTLL4 TTLL5
TTLL6 TTLL7 TTLL8 TTLL9 TTYH1 TUB TUBB3 TUBB4A TUBG1 TULP1 TULP2 TULP3 TULP4 TWF1 TWF2 TXN2 TXNDC8 UBB UBE2K UBE2Q1 UBXN1 UCHL1 UCN UCN3 UFL1
UHMK1 ULK3 UMOD UNC119B UNC13A UNC13B UNC13C UNC5A UNC5C URI1 USH1C USH1G USH2A USP9X UTRN VAMP1 VAMP2 VAMP3 VAMP7 VASP VCAM1 VIL1 VIM VPS16 VTI1A
WASF1 WASF2 WASF3 WASL WDPCP WDR1 WDR19 WDR35 WDR81 WFS1 WHRN WIPF1 WLS WRAP73 WRN WWC1 YKT6 YWHAE ZDHHC5 ZFYVE27 ZMYND8 ZNF385A ZPR1 ZWINT

Gene list: Cell projection
